# Pes planus (part 2 of 2)

Organism: Homo sapiens
Source: Human Phenotype Ontology gene annotations

A foot where the longitudinal arch of the foot is in contact with the ground or floor when the individual is standing; or, in a patient lying supine, a foot where the arch is in contact with the surface of a flat board pressed against the sole of the foot by the examiner with a pressure similar to that expected from weight bearing; or, the height of the arch is reduced.

Genes with this phenotype in their diseases, continued:
- KDELR2: osteogenesis imperfecta, type 21 (OMIM:619131, 1/6)
- KDM2B (lysine demethylase 2B): neurodevelopmental disorder with congenital cardiac defects and variable renal and ocular abnormalities (OMIM:621474, 2/2)
- KDM6B: neurodevelopmental disorder with coarse facies and mild distal skeletal abnormalities (OMIM:618505, 12/12)
- KMT2A: Wiedemann-Steiner syndrome (OMIM:605130, 1/1)
- L1CAM: X-linked complicated corpus callosum dysgenesis (OMIM:304100, 2/2)
- LAS1L: Wilson-Turner syndrome (ORPHA:3459, very frequent); Wilson-Turner syndrome (OMIM:309585, 4/14)
- LIMK1: Williams syndrome (ORPHA:904, frequent)
- LMNA: Atypical Werner syndrome (ORPHA:79474, very frequent)
- LMX1B: Nail-patella syndrome (ORPHA:2614, frequent); nail-patella syndrome (OMIM:161200, 76/118)
- LOX: Familial thoracic aortic aneurysm and aortic dissection (ORPHA:91387, occasional)
- LRRC7: autosomal dominant intellectual developmental disorder 77 (OMIM:621415, 2/19)
- MAB21L2: colobomatous microphthalmia-rhizomelic dysplasia syndrome (OMIM:615877, 1/6)
- MAD2L2: Fanconi anemia (ORPHA:84, occasional)
- MAPK1: Distal 22q11.2 microdeletion syndrome (ORPHA:261330, frequent); Noonan syndrome 13 (OMIM:619087, 3/7)
- MAPRE2: skin creases, congenital symmetric circumferential, 2 (OMIM:616734, occasional)
- MAT2A: Familial thoracic aortic aneurysm and aortic dissection (ORPHA:91387, occasional)
- MED12: FG syndrome type 1 (ORPHA:93932, frequent)
- MED12L: Nizon-Isidor syndrome (OMIM:618872, 1/7)
- MED16: Guillouet-Gordon syndrome (OMIM:621220, 4/4)
- METTL23: intellectual developmental disorder, autosomal recessive 44 (OMIM:615942, 4/4)
- METTL27: Williams syndrome (ORPHA:904, frequent)
- MFAP5: Familial thoracic aortic aneurysm and aortic dissection (ORPHA:91387, occasional)
- MGAT2: MGAT2-congenital disorder of glycosylation (OMIM:212066)
- MMP2 (matrix metallopeptidase 2): multicentric osteolysis, nodulosis, and arthropathy (OMIM:259600)
- MORC2 (MORC family CW-type zinc finger 2): Charcot-Marie-Tooth disease axonal type 2Z (OMIM:616688, 1/4)
- MPV17: mitochondrial DNA depletion syndrome 6 (hepatocerebral type) (OMIM:256810, 1/1)
- MPZ: neuropathy, congenital hypomyelinating, 2 (OMIM:618184, 1/1); Charcot-Marie-Tooth disease type 3 (OMIM:145900, 1/1)
- MSL2 (MSL complex subunit 2): Karayol-Borroto-Haghshenas neurodevelopmental syndrome (OMIM:620985, 1/25)
- MTOR (mechanistic target of rapamycin kinase): Macrocephaly-intellectual disability-neurodevelopmental disorder-small thorax syndrome (ORPHA:457485, occasional)
- MTR: methylcobalamin deficiency type cblG (OMIM:250940, 1/3)
- MYH11: Familial thoracic aortic aneurysm and aortic dissection (ORPHA:91387, occasional)
- MYH3: Spondylocarpotarsal synostosis (ORPHA:3275, occasional)
- MYH7: Classic multiminicore myopathy (ORPHA:324604, occasional)
- MYLK: Familial thoracic aortic aneurysm and aortic dissection (ORPHA:91387, occasional)
- MYPN: Cap myopathy (ORPHA:171881, occasional)
- NAA20: intellectual developmental disorder, autosomal recessive 73 (OMIM:619717, 1/5)
- NCF1: Williams syndrome (ORPHA:904, frequent)
- NDNF: Kallmann syndrome (ORPHA:478, occasional)
- NDST1: intellectual developmental disorder, autosomal recessive 46 (OMIM:616116, 2/8)
- NDUFAF6: mitochondrial complex I deficiency, nuclear type 17 (OMIM:618239, 1/1)
- NONO: intellectual developmental disorder, X-linked, syndromic 34 (OMIM:300967, 3/3); Macrocephaly-intellectual disability-left ventricular non compaction syndrome (ORPHA:466791, frequent)
- NPR3: Boudin-Mortier syndrome (OMIM:619543, 1/4)
- NSD1: Sotos syndrome (ORPHA:821, occasional); Sotos syndrome (OMIM:117550)
- PACS1: Schuurs-Hoeijmakers syndrome (OMIM:615009); Schuurs-Hoeijmakers syndrome (ORPHA:329224, occasional)
- PALB2: Fanconi anemia (ORPHA:84, occasional)
- PCDH19: Dravet syndrome (ORPHA:33069, occasional)
- PDE4D: PDE4D haploinsufficiency syndrome (ORPHA:439822, occasional)
- PEX6: Heimler syndrome 2 (OMIM:616617)
- PHF8: intellectual developmental disorder, X-linked, syndromic, Siderius type (OMIM:300263, 1/7)
- PIEZO2: arthrogryposis, distal, with impaired proprioception and touch (OMIM:617146, 6/7)
- PIGG: Early-onset epilepsy-intellectual disability-brain anomalies syndrome (ORPHA:488635, occasional)
- PLOD1: Ehlers-Danlos syndrome, kyphoscoliotic type 1 (OMIM:225400); Kyphoscoliotic Ehlers-Danlos syndrome due to lysyl hydroxylase 1 deficiency (ORPHA:1900, very rare)
- PMM2: PMM2-CDG (ORPHA:79318, frequent)
- PMP22: Charcot-Marie-Tooth disease type 3 (OMIM:145900, 1/1)
- PMPCA: Autosomal recessive cerebelloparenchymal disorder type 3 (ORPHA:1170, frequent)
- PPIB: osteogenesis imperfecta type 9 (OMIM:259440, 2/2)
- PRDM5 (PR/SET domain 5): Brittle cornea syndrome (ORPHA:90354, occasional)
- PRKG1 (protein kinase cGMP-dependent 1): Familial thoracic aortic aneurysm and aortic dissection (ORPHA:91387, occasional)
- PRKG2: spondylometaphyseal dysplasia, pagnamenta type (OMIM:619638, 1/2)
- PROK2: Kallmann syndrome (ORPHA:478, occasional)
- PROKR2: Kallmann syndrome (ORPHA:478, occasional); hypogonadotropic hypogonadism 3 with or without anosmia (OMIM:244200, 3/10)
- PRR12: neuroocular syndrome 1 (OMIM:619539, 1/3)
- PRRT2: Genetic epilepsy with febrile seizure plus (ORPHA:36387, very rare)
- PRX: Charcot-Marie-Tooth disease type 3 (OMIM:145900, 1/1)
- PSMD12: Stankiewicz-Isidor syndrome (OMIM:617516, 2/2)
- PTBP1: STAD syndrome (OMIM:621495, 1/23)
- PUF60 (poly(U) binding splicing factor 60): Intellectual disability-cardiac anomalies-short stature-joint laxity syndrome (ORPHA:508498, occasional); 8q24.3 microdeletion syndrome (ORPHA:508488, occasional)
- PYCR1: autosomal recessive cutis laxa type 2B (OMIM:612940, 5/5); Geroderma osteodysplastica (ORPHA:2078, occasional); PYCR1-related de Barsy syndrome (OMIM:614438, 1/1)
- PYROXD1: myofibrillar myopathy 8 (OMIM:617258, 5/9)
- RAB33B: Smith-McCort dysplasia 2 (OMIM:615222, 1/4)
- RAB3GAP2: Martsolf syndrome 1 (OMIM:212720, 3/3)
- RAB7A: Charcot-Marie-Tooth disease type 2B (OMIM:600882)
- RAD51: Fanconi anemia (ORPHA:84, occasional)
- RAD51C: Fanconi anemia (ORPHA:84, occasional)
- RAI1: PMP22-RAI1 contiguous gene duplication syndrome (ORPHA:477817, occasional); Smith-Magenis syndrome (ORPHA:819, frequent); Smith-Magenis syndrome (OMIM:182290, 12/20)
- RBSN: Kariminejad neurodevelopmental syndrome (OMIM:620937, 1/1)
- REL: 2p15p16.1 microdeletion syndrome (ORPHA:261349, occasional)
- RFC2: Williams syndrome (ORPHA:904, frequent)
- RFWD3: Fanconi anemia (ORPHA:84, occasional)
- RIN2: RIN2 syndrome (OMIM:613075, 4/4); RIN2 syndrome (ORPHA:217335, very frequent)
- RLIM: intellectual disability, X-linked 61 (OMIM:300978)
- RNU2-2: developmental and epileptic encephalopathy 119 (OMIM:621304, 3/3)
- RNU4-2: neurodevelopmental disorder with hypotonia, brain anomalies, distinctive facies, and absent language (OMIM:620851, 1/11)
- RNU5B-1: neurodevelopmental disorder with seizures and joint laxity (OMIM:621302, 1/4)
- RPS6KA3: Coffin-Lowry syndrome (OMIM:303600); Coffin-Lowry syndrome (ORPHA:192, frequent)
- RSPRY1: Progressive spondyloepimetaphyseal dysplasia-short stature-short fourth metatarsals-intellectual disability syndrome (ORPHA:457395, frequent)
- RTN2: neuronopathy, distal hereditary motor, autosomal recessive 11, with spasticity (OMIM:620854, 9/13)
- RYR1: Central core disease (ORPHA:597, frequent); central core myopathy (OMIM:117000)
- SALL1: Townes-Brocks syndrome (ORPHA:857, frequent)
- SALL4: Duane-radial ray syndrome (OMIM:607323)
- SARS1: neurodevelopmental disorder with microcephaly, ataxia, and seizures (OMIM:617709, 2/4)
- SBF1: Charcot-Marie-Tooth disease type 4B3 (OMIM:615284, 3/3)
- SBF2: Charcot-Marie-Tooth disease type 4B2 (ORPHA:99956, occasional)
- SCAF4: Fliedner-Zweier syndrome (OMIM:620511, 1/1)
- SCARF2: van den Ende-Gupta syndrome (OMIM:600920, 2/2)
- SCN1A: Genetic epilepsy with febrile seizure plus (ORPHA:36387, very rare); Dravet syndrome (ORPHA:33069, occasional)
- SCN1B: Genetic epilepsy with febrile seizure plus (ORPHA:36387, very rare); Dravet syndrome (ORPHA:33069, occasional)
- SCN2A (sodium voltage-gated channel alpha subunit 2): Genetic epilepsy with febrile seizure plus (ORPHA:36387, very rare); Dravet syndrome (ORPHA:33069, occasional)
- SCN9A (sodium voltage-gated channel alpha subunit 9): Genetic epilepsy with febrile seizure plus (ORPHA:36387, very rare); Dravet syndrome (ORPHA:33069, occasional)
- SCO2: Autosomal recessive axonal Charcot-Marie-Tooth disease due to copper metabolism defect (ORPHA:521411, frequent); cardioencephalomyopathy, fatal infantile, due to cytochrome c oxidase deficiency 1 (OMIM:604377, 1/2)
- SEC23A: craniolenticulosutural dysplasia (OMIM:607812, 3/4); Craniolenticulosutural dysplasia (ORPHA:50814, frequent)
- SELENON: Classic multiminicore myopathy (ORPHA:324604, occasional)
- SEMA3A: Kallmann syndrome (ORPHA:478, occasional)
- SH3TC2: Charcot-Marie-Tooth disease type 4C (ORPHA:99949, occasional)
- SIL1: Marinesco-Sjogren syndrome (OMIM:248800)
- SKI: Shprintzen-Goldberg syndrome (ORPHA:2462, very frequent); Shprintzen-Goldberg syndrome (OMIM:182212)
- SLC10A7: short stature, amelogenesis imperfecta, and skeletal dysplasia with scoliosis (OMIM:618363, very rare)
- SLC13A1: hyposulfatemia with skeletal dysplasia (OMIM:621654, 1/1)
- SLC16A2: Allan-Herndon-Dudley syndrome (OMIM:300523); Allan-Herndon-Dudley syndrome (ORPHA:59, frequent)
- SLC29A3: H syndrome (OMIM:602782, 2/4); H syndrome (ORPHA:168569, occasional)
- SLC32A1: Genetic epilepsy with febrile seizure plus (ORPHA:36387, very rare)
- SLC37A4: congenital disorder of glycosylation, type IIw (OMIM:619525, 1/1)
- SLC39A13: Ehlers-Danlos syndrome, spondylodysplastic type, 3 (OMIM:612350)
- SLC5A7: congenital myasthenic syndrome 20 (OMIM:617143, 1/5)
- SLC9A7 (solute carrier family 9 member A7): intellectual developmental disorder, X-linked 108 (OMIM:301024, 1/5)
- SLX4 (SLX4 structure-specific endonuclease subunit): Fanconi anemia (ORPHA:84, occasional)
- SMAD2: Loeys-Dietz syndrome 6 (OMIM:619656, 3/10); Loeys-Dietz syndrome (ORPHA:60030, very frequent); Familial thoracic aortic aneurysm and aortic dissection (ORPHA:91387, occasional)
- SMAD3: Aneurysm-osteoarthritis syndrome (ORPHA:284984, very frequent); aneurysm-osteoarthritis syndrome (OMIM:613795, 99/139); Loeys-Dietz syndrome (ORPHA:60030, very frequent); 1 more
- SMAD4: Familial thoracic aortic aneurysm and aortic dissection (ORPHA:91387, occasional)
- SMARCA2 (SWI/SNF related BAF chromatin remodeling complex subunit ATPase 2): blepharophimosis-impaired intellectual development syndrome (OMIM:619293, 4/13)
- SMC5: Atelis syndrome 2 (OMIM:620185, 2/4)
- SNRPN: Prader-Willi syndrome due to translocation (ORPHA:177907, occasional)
- SOX10: Kallmann syndrome (ORPHA:478, occasional)
- SOX5: Lamb-Shaffer syndrome (OMIM:616803, occasional)
- SOX9: campomelic dysplasia (OMIM:114290, 1/5)
- SPEN: Radio-Tartaglia syndrome (OMIM:619312, 2/32)
- SPIN4: Lui-Jee-Baron syndrome (OMIM:301114, 1/1)
- SPRED2 (sprouty related EVH1 domain containing 2): Noonan syndrome 14 (OMIM:619745, 1/4)
- SPRTN: progeroid features-hepatocellular carcinoma predisposition syndrome (OMIM:616200)
- SPRY4: Kallmann syndrome (ORPHA:478, occasional)
- SPTAN1: neuronopathy, distal hereditary motor, autosomal dominant 11 (OMIM:620528, 2/2)
- STAG2: Mullegama-Klein-Martinez syndrome (OMIM:301022)
- STX1A: Williams syndrome (ORPHA:904, frequent)
- STX1B: Genetic epilepsy with febrile seizure plus (ORPHA:36387, very rare)
- SYT2: congenital myasthenic syndrome 7 (OMIM:616040, 1/10)
- TACR3: Kallmann syndrome (ORPHA:478, occasional)
- TAF4: intellectual developmental disorder, autosomal dominant 73 (OMIM:620450, 1/1)
- TAOK1: developmental delay with or without intellectual impairment or behavioral abnormalities (OMIM:619575, 2/8)
- TBC1D23: pontocerebellar hypoplasia, type 11 (OMIM:617695, 2/7)
- TBL1XR1 (TBL1X/Y related 1): Pierpont syndrome (ORPHA:487825, very frequent)
- TBL2: Williams syndrome (ORPHA:904, frequent)
- TBX4: coxopodopatellar syndrome (OMIM:147891); 17q23.1q23.2 microdeletion syndrome (ORPHA:261279, occasional)
- TCF4: Pitt-Hopkins syndrome (OMIM:610954, 4/4); Pitt-Hopkins syndrome (ORPHA:2896, very frequent)
- TDO2: familial hypertryptophanemia (OMIM:600627)
- TET3: Beck-Fahrner syndrome (OMIM:618798, 1/7)
- TFE3: intellectual developmental disorder, X-linked, syndromic, with pigmentary mosaicism and coarse facies (OMIM:301066, 3/5)
- TGFB1: Camurati-Engelmann disease (ORPHA:1328, occasional)
- TGFB2: Loeys-Dietz syndrome 4 (OMIM:614816, 42/73); Loeys-Dietz syndrome (ORPHA:60030, very frequent); Familial thoracic aortic aneurysm and aortic dissection (ORPHA:91387, occasional)
- TGFB3: Loeys-Dietz syndrome (ORPHA:60030, very frequent); Rienhoff syndrome (OMIM:615582, 15/44); Familial thoracic aortic aneurysm and aortic dissection (ORPHA:91387, occasional)
- TGFBR1: Loeys-Dietz syndrome 1 (OMIM:609192, 2/2); Loeys-Dietz syndrome (ORPHA:60030, very frequent); Familial thoracic aortic aneurysm and aortic dissection (ORPHA:91387, occasional)
- TGFBR2: Loeys-Dietz syndrome 2 (OMIM:610168); Loeys-Dietz syndrome (ORPHA:60030, very frequent); Familial thoracic aortic aneurysm and aortic dissection (ORPHA:91387, occasional)
- THSD4 (thrombospondin type 1 domain containing 4): Familial thoracic aortic aneurysm and aortic dissection (ORPHA:91387, occasional)
- TLK2: intellectual developmental disorder, autosomal dominant 57 (OMIM:618050)
- TMCO1: craniofacial dysmorphism, skeletal anomalies, and impaired intellectual development 1 (OMIM:213980, 11/11)
- TMEM270: Williams syndrome (ORPHA:904, frequent)
- TNXB: Classical-like Ehlers-Danlos syndrome type 1 (ORPHA:230839, frequent)
- TONSL: SPONASTRIME dysplasia (ORPHA:93357, occasional)
- TPM2: congenital myopathy 23 (OMIM:609285, 1/8); Cap myopathy (ORPHA:171881, occasional)
- TPM3: Cap myopathy (ORPHA:171881, occasional)
- TPR: intellectual developmental disorder, autosomal recessive 79 (OMIM:620393, 1/2)
- TRA2B: Ramond-Elliott neurodevelopmental syndrome (OMIM:621421, 1/4)
- TRAF7: cardiac, facial, and digital anomalies with developmental delay (OMIM:618164, 10/42)
- TRIO: Micrognathia-recurrent infections-behavioral abnormalities-mild intellectual disability syndrome (ORPHA:476126, occasional)
- TRMT1: intellectual developmental disorder, autosomal recessive 68 (OMIM:618302, 2/2)
- TRPM3: neurodevelopmental disorder with hypotonia, dysmorphic facies, and skeletal anomalies, with or without seizures (OMIM:620224, 1/8)
- TRPS1: trichorhinophalangeal syndrome type I (OMIM:190350)
- TRPV4: autosomal dominant distal hereditary motor neuronopathy 8 (OMIM:600175); spondyloepiphyseal dysplasia Maroteaux type (OMIM:184095, 2/7)
- TTN: Classic multiminicore myopathy (ORPHA:324604, occasional)
- UBAP2L: neurodevelopmental disorder with impaired language, behavioral abnormalities, and dysmorphic facies (OMIM:620494, 2/2)
- UBE2A: intellectual developmental disorder, X-linked, syndromic, Nascimento type (OMIM:300860, 3/3)
- UBE2T: Fanconi anemia (ORPHA:84, occasional)
- UCHL1 (ubiquitin C-terminal hydrolase L1): early-onset progressive neurodegeneration-blindness-ataxia-spasticity syndrome (OMIM:615491)
- UNC13A: neurodevelopmental disorder with speech delay, movement abnormalities, and seizures (OMIM:621456, 1/1)
- USP9X: X-linked female restricted facial dysmorphism-short stature-choanal atresia-intellectual disability (ORPHA:480880, occasional)
- VLDLR (very low density lipoprotein receptor): cerebellar ataxia, impaired intellectual development, and dysequilibrium syndrome 1 (OMIM:224050, 4/4)
- VPS13B: Cohen syndrome (OMIM:216550)
- VPS37D: Williams syndrome (ORPHA:904, frequent)
- WAC: Facial dysmorphism-developmental delay-behavioral abnormalities syndrome due to WAC point mutation (ORPHA:466950, occasional)
- WASF1 (WASP family member 1): neurodevelopmental disorder with absent language and variable seizures (OMIM:618707, 3/5)
- WBP4: NEURODEVELOPMENTAL DISORDER WITH HYPOTONIA, FEEDING DIFFICULTIES, FACIAL DYSMORPHISM, AND BRAIN ABNORMALITIES (OMIM:620852, 1/4)
- WDR11: Kallmann syndrome (ORPHA:478, occasional)
- WSB2: Luo-Agrawal neurodevelopmental syndrome (OMIM:621552, 1/1)
- XPO1: 2p15p16.1 microdeletion syndrome (ORPHA:261349, occasional)
- XRCC2: Fanconi anemia (ORPHA:84, occasional)
- XYLT1: XYLT1-CDG (ORPHA:370930, frequent); Desbuquois dysplasia 2 (OMIM:615777, 1/7)
- XYLT2: Spondylo-ocular syndrome (ORPHA:85194, frequent); spondylo-ocular syndrome (OMIM:605822, 2/2)
- ZDHHC9 (zDHHC palmitoyltransferase 9): intellectual developmental disorder, X-linked, syndromic, Raymond type (OMIM:300799)
- ZEB2: Mowat-Wilson syndrome due to a ZEB2 point mutation (ORPHA:261552, occasional); Mowat-Wilson syndrome due to monosomy 2q22 (ORPHA:261537, occasional)
- ZNF148: global developmental delay, absent or hypoplastic corpus callosum, and dysmorphic facies (OMIM:617260, 1/4)
- ZNF469: Brittle cornea syndrome (ORPHA:90354, occasional)

Genes in whose patients this phenotype was looked for and not seen (1):
- EMILIN1 : arterial tortuosity-bone fragility syndrome (OMIM:620908, 0/4)

Further genes annotated to more specific terms (9):
- ATP1A2 (ATPase Na+/K+ transporting subunit alpha 2)
- ATP1A3 (ATPase Na+/K+ transporting subunit alpha 3)
- MT-TL2 (mitochondrially encoded tRNA leucine 2 (CUN))
- RHOBTB2 (Rho related BTB domain containing 2)
- SLC2A1 (solute carrier family 2 member 1)
- NDRG1 (N-myc downstream regulated 1)
- CACNA1A (calcium voltage-gated channel subunit alpha1 A)
- SLC1A3 (solute carrier family 1 member 3)
- SLC26A2 (solute carrier family 26 member 2)

Identifier: HP:0001763
Synonyms: Flat feet; Flat foot
Parent terms: is a Abnormal foot morphology
Child terms with annotated genes: Skewfoot (10)
